Relations of Homo sapiens RNF34 in MSigDB transcription factor motif sets, through Pathway Commons

RNF34 has its expression controlled by BACH2; JUN; PAX2; PITX2; SP1.